Histiocyte, Undefined
Homo sapiens, CellMarker 2.0

Cell Ontology: CL:0000235
Papers: ALK-positive histiocytosis: an expanded clinicopathologic spectrum and frequent presence of KIF5B-ALK fusion. Modern pathology : an official journal of the United States and Canadian Academy 2019 (PMID 30573850) | ALK-positive histiocytosis: a new clinicopathologic spectrum highlighting neurologic involvement and responses to ALK inhibition. Blood 2021 (PMID 34727172)
Tissue: Undefined
Condition: normal

Marker genes (4):
- CD14 (CD14 molecule): experiment (PMID 34727172)
- CD68 (CD68 molecule): experiment (PMID 30573850, 34727172)
- CD163 (CD163 molecule): experiment (PMID 30573850, 34727172)
- CD4 (CD4 molecule): experiment (PMID 34727172)
